Organism: Rattus norvegicus
Source: miEAA, miRWalk GO mature

microRNAs (1):
rno-miR-144-3p

microRNA set: GO0010907 positive regulation of glucose metabolic process
